Organism: Homo sapiens
Source: miEAA, miRPathDB GO Biological process mature

microRNAs (5):
- hsa-miR-29b-3p
- hsa-miR-182-5p
- hsa-miR-92a-1-5p
- hsa-miR-1-3p
- hsa-miR-133a-3p

microRNA set: osteoclast development
